Organism: Mus musculus
Source: miEAA, miRWalk GO mature

microRNAs (3):
mmu-miR-223-3p mmu-miR-297a-5p mmu-miR-7b-5p

microRNA set: GO0003150 muscular septum morphogenesis
